TG(22:4(7Z,10Z,13Z,16Z)/22:2(13Z,16Z)/o-18:0)
Homo sapiens, Harmonizome dataset HMDB Metabolites of Enzymes

Link: http://www.hmdb.ca/metabolites/HMDB54828
Set type: metabolite
Association: protein-metabolite associations by manual literature curation
Measurement: association by literature curation

Genes (34):
LIPC LPL MTTP CD36 DGAT1 PNLIPRP1 P4HB CEL APOA1 APOA4 MGLL LIPG APOA5 PNPLA4 PNPLA3 CPT1B APOC3 MOGAT2 MOGAT1 PNLIPRP2 PLB1 CES1 CPT1A CETP PNLIP
LIPF APOB CPT2 MOGAT3 APOE LIPE SLC27A1 LIPA DGAT2
